T NK NODE5808
Homo sapiens, SignatureDB (Staudt laboratory)

Genes (20):
- CD160
- CD28
- CD6
- CD8A
- CD8B
- CD96
- GIMAP5
- GPR171
- IL18RAP
- KIR3DL2
- KLRD1
- KLRF1
- MAF
- PTGDR
- RORA
- SH2D1A
- SIRPG
- SPON2
- SYNE2
- XCL2
